microRNA set: GACACAU
Species: Homo sapiens
Database: miEAA, miRBase Seed family mature

microRNAs (2):
- hsa-miR-642a-3p
- hsa-miR-642b-3p
